regulation of insulin secretion
Homo sapiens, miEAA, miRPathDB GO Biological process mature

microRNAs (7):
- hsa-miR-187-3p
- hsa-miR-203a-5p
- hsa-miR-22-3p
- hsa-miR-33a-5p
- hsa-miR-494-3p
- hsa-miR-576-5p
- hsa-miR-6826-5p
